Compound: MANIDIPINE
Species: Homo sapiens
Database: DGIdb

Targets (4):
- CACNA1C (calcium voltage-gated channel subunit alpha1 C): blocker; ChEMBL
- CACNA1D (calcium voltage-gated channel subunit alpha1 D): blocker; ChEMBL
- CACNA1F (calcium voltage-gated channel subunit alpha1 F): blocker; ChEMBL
- CACNA1S (calcium voltage-gated channel subunit alpha1 S): blocker; ChEMBL
